Organism: Homo sapiens
Source: Enrichr library Rare Diseases AutoRIF ARCHS4 Predictions
Set type: genes associated with a disease
Resource: https://amp.pharm.mssm.edu/geneshot/

Genes (200):
TRIM54, CTNNA3, ALPK2, STRN, INF2, RHOQ, ANKRD1, CH17-472G23.4, SYNM, LMO7, DAG1, TNNT2, SH3RF2, TNNI3, HSPB2-C11orf52, DUSP3, SGCG, TXLNB, TNNI1, LDHD, NDST1, NEURL1B, MAST2, CSRP3, GOT1,
MYO18B, POPDC2, PGAM2, TANC1, MYL4, SAMD4A, TCAP, SVIL, NMRK2, C10orf71, PLPP7, TOM1L2, TRDN, ADCY6, EIF4G1, DLST, SORBS1, PRKACA, FBXO40, SMCO1, TPM2, PPP1R12B, HRC, KIF1C, PERM1,
RP11-415I12.2, TNS1, ATRN, SPEG, FYCO1, SPHKAP, MPRIP, CASQ2, S100A1, DES, PALLD, FHOD3, PTP4A3, PLXNB2, TEAD1, CMYA5, TTN, MYO18A, CDC42BPB, RYR2, SLC12A4, MYBPC3, GPD1L, INPPL1, STYXL2,
APOBEC2, LAMA2, FHL1, DCAF6, TRIM63, PKP2, DSP, CRAT, TSPAN9, LIMS2, SYNPO2L, MYOM2, GPC1, LDB3, ITGA7, PPP1R3A, MAPKAPK2, MYO1C, MRAS, SH3PXD2A, MAP7D1, PALM2AKAP2, COBL, ACADVL, MYZAP,
ARHGEF17, SMYD1, HSPB8, MINK1, LMOD2, FABP3, TMEM63B, PLN, ACO2, NFE2L1, CLIC5, ZDHHC5, CEP170B, NOP9, HSPB3, LAMB2, SRL, RBM24, CLUH, SGCA, PPP1R3C, SLC20A2, SCN5A, ACTN2, RAD23B,
FITM1, XIRP1, MMP15, ZBTB47, ADPRHL1, NPY6RP, CORO6, ESRRA, PDE4DIP, TAOK2, DVL1, TRAK1, FHL2, NRAP, HHATL, HDLBP, MYOZ2, AC013461.1, PLEKHM2, JPH2, SPTBN1, MB, SMPX, CNOT12, TNNC1,
PACSIN3, UNC45B, ARHGEF11, MLIP, OBSCN, USP13, MAP4, PGM1, MYOM3, MYOM1, SETD7, PDLIM5, MYPN, OGDH, ATP2A2, FLII, SLC25A4, CKMT2, ADCY5, HSPB6, SLC41A1, COX6A2, DAB2IP, MFN2, KIF13A,
ABLIM1, CTNNA1, TCEA3, TACC2, MYH7, CTNND1, NEBL, KLHL31, MYL3, LRRC14B, MAP3K6, CLTB, SNTA1, SYNPO, ALPK3, ENO3, EXOC6B, TECRL, GYS1, SMTN, CAST, SLC4A3, HSPB7, XIRP2, ARHGAP35

Set: Arrhythmogenic right ventricular dysplasia
